# autosomal recessive dyskeratosis congenita 3

Organism: Homo sapiens
Source: Rat Genome Database disease ontology annotations
Evidence codes: IAGP association of genotype and phenotype

A dyskeratosis congenita that has material basis in an autosomal recessive mutation of the WRAP53 gene on chromosome 17p13.1.

Genes annotated directly (2):
- WRAP53 (WD repeat containing antisense to TP53): IAGP from ClinVar; IAGP from OMIM; IAGP from ClinVar PMID:20301779; 3 more
- TP53 (tumor protein p53): IAGP from ClinVar PMID:28492532

Identifier: DOID:0070019
Synonyms: DKCB3; WRAP53-RELATED CONDITION
Parent terms: is a Autosomal Recessive Dyskeratosis Congenita
